PMC5142752-npjgenmed201637-s1.doc-0-MET MET
Homo sapiens, Enrichr library Rummagene kinases

Study: PMC5142752
Set type: gene sets mined from supplementary tables of open-access papers
Resource: https://rummagene.com/

Genes (35):
MITF, MLH1, MPL, MRE11, MSH2, MSH6, MTOR, MUTYH, MYCN, MYD88, NF1, NF2, NFE2L2, NFKBIA, NKX2-1, NOTCH1, NOTCH2, NOTCH3, NPM1, NRAS, NSD1, NTRK1, NTRK2, NTRK3, NUP93,
PAK3, PALB2, PAX5, PBRM1, PDCD1LG2, PDGFRA, PDGFRB, PDK1, PIK3C2B, PRKN
